Coryphaenoides armatus: curated Gene Ontology annotations
Source: UniProt-GOA
Evidence codes: ISS sequence or structural similarity

mesenchyme migration (biological process, GO:0090131)
- alpha-actin-2a (Skeletal alpha-actin type-2a): involved in, ISS

positive regulation of gene expression (biological process, GO:0010628)
- alpha-actin-2a: involved in, ISS (has input UniProtKB:E1C3A6)

cell body (cellular component, GO:0044297)
- alpha-actin-2a: located in, ISS (part of mesenchymal stem cell)

cytoplasm (cellular component, GO:0005737)
- alpha-actin-2a: located in, ISS (part of mesenchymal stem cell)

filopodium (cellular component, GO:0030175)
- alpha-actin-2a: located in, ISS (part of mesenchymal stem cell)

lamellipodium (cellular component, GO:0030027)
- alpha-actin-2a: located in, ISS (part of mesenchymal stem cell)
